Organism: Homo sapiens
Source: Human Phenotype Ontology gene annotations
Further genes annotated only to more specific terms: 2171

Genes with this phenotype in their diseases (45):
- APOE (apolipoprotein E): Dysbetalipoproteinemia (ORPHA:412, very frequent)
- SLC35A2 (solute carrier family 35 member A2): SLC35A2-CDG (ORPHA:356961, frequent)
- EPCAM (epithelial cell adhesion molecule): Congenital tufting enteropathy (ORPHA:92050, occasional)
- KCTD1 (potassium channel tetramerization domain containing 1): Scalp-ear-nipple syndrome (ORPHA:2036, very frequent)
- CLEC7A (C-type lectin domain containing 7A): Chronic mucocutaneous candidiasis (ORPHA:1334, very frequent)
- HLA-DRB1 (major histocompatibility complex, class II, DR beta 1): Limited cutaneous systemic sclerosis (ORPHA:220402, very frequent); Diffuse cutaneous systemic sclerosis (ORPHA:220393, very frequent)
- TAT (tyrosine aminotransferase): tyrosinemia type II (OMIM:276600)
- HRAS (HRas proto-oncogene, GTPase): Costello syndrome (ORPHA:3071, very frequent)
- BCO1 (beta-carotene oxygenase 1): hereditary hypercarotenemia and vitamin A deficiency (OMIM:115300)
- STAT4 (signal transducer and activator of transcription 4): Pediatric systemic lupus erythematosus (ORPHA:93552, frequent)
- VDR (vitamin D receptor): Hypocalcemic vitamin D-resistant rickets (ORPHA:93160, frequent); vitamin D-dependent rickets, type 2A (OMIM:277440)
- CCR6 (C-C motif chemokine receptor 6): Limited cutaneous systemic sclerosis (ORPHA:220402, very frequent); Diffuse cutaneous systemic sclerosis (ORPHA:220393, very frequent)
- EBP (EBP cholestenol delta-isomerase): X-linked dominant chondrodysplasia punctata (ORPHA:35173, very frequent)
- ABCC6 (ATP binding cassette subfamily C member 6): Pseudoxanthoma elasticum (ORPHA:758, very frequent)
- ENPP1 (ectonucleotide pyrophosphatase/phosphodiesterase 1): Pseudoxanthoma elasticum (ORPHA:758, very frequent)
- EXT2 (exostosin glycosyltransferase 2): Seizures-scoliosis-macrocephaly syndrome (ORPHA:466926, frequent)
- GLMN (glomulin): glomuvenous malformation (OMIM:138000)
- PDCD10 (programmed cell death 10): cerebral cavernous malformation 1 (OMIM:116860)
- PLEC (plectin): Plectin-related limb-girdle muscular dystrophy R17 (ORPHA:254361)
- SATB2 (SATB homeobox 2): SATB2-associated syndrome due to a pathogenic variant (ORPHA:576283, occasional)
- IL17RA (interleukin 17 receptor A): Chronic mucocutaneous candidiasis (ORPHA:1334, very frequent)
- ZNF592 (zinc finger protein 592): CAMOS syndrome (ORPHA:83472, very frequent)
- FIG4 (FIG4 phosphoinositide 5-phosphatase): Bilateral parasagittal parieto-occipital polymicrogyria (ORPHA:208441, occasional)
- IRAK1 (interleukin 1 receptor associated kinase 1): Pediatric systemic lupus erythematosus (ORPHA:93552, frequent)
- IL17F (interleukin 17F): Chronic mucocutaneous candidiasis (ORPHA:1334, very frequent)
- KRIT1 (KRIT1 ankyrin repeat containing): cerebral cavernous malformation 1 (OMIM:116860)
- CCN2 (cellular communication network factor 2): Limited cutaneous systemic sclerosis (ORPHA:220402, very frequent); Diffuse cutaneous systemic sclerosis (ORPHA:220393, very frequent)
- CCM2 (CCM2 scaffold protein): cerebral cavernous malformation 1 (OMIM:116860)
- PLG (plasminogen): hypoplasminogenemia (OMIM:217090); Hypoplasminogenemia (ORPHA:722, occasional)
- KIAA0319L (KIAA0319 like): Limited cutaneous systemic sclerosis (ORPHA:220402, very frequent)
- SAT1 (spermidine/spermine N1-acetyltransferase 1): Pediatric systemic lupus erythematosus (ORPHA:93552, frequent)
- WDR73 (WD repeat domain 73): CAMOS syndrome (ORPHA:83472, very frequent)
- CAV1 (caveolin 1): Limited cutaneous systemic sclerosis (ORPHA:220402, very frequent); Diffuse cutaneous systemic sclerosis (ORPHA:220393, very frequent)
- IL17RC (interleukin 17 receptor C): Chronic mucocutaneous candidiasis (ORPHA:1334, very frequent)
- ARL6IP6 (ARF like GTPase 6 interacting protein 6): Cutis marmorata telangiectatica congenita (ORPHA:1556, very frequent)
- HPGD (15-hydroxyprostaglandin dehydrogenase): Isolated nail clubbing (ORPHA:217059)
- GNA11 (G protein subunit alpha 11): Cutis marmorata telangiectatica congenita (ORPHA:1556, very frequent)
- LEMD3 (LEM domain containing 3): Melorheostosis with osteopoikilosis (ORPHA:1879, occasional)
- SPP1 (secreted phosphoprotein 1): Pediatric systemic lupus erythematosus (ORPHA:93552, frequent)
- IRF5 (interferon regulatory factor 5): Limited cutaneous systemic sclerosis (ORPHA:220402, very frequent); Diffuse cutaneous systemic sclerosis (ORPHA:220393, very frequent)
- MYH3 (myosin heavy chain 3): Freeman-Sheldon syndrome (OMIM:193700)
- TRAF3IP2 (TRAF3 interacting protein 2): Chronic mucocutaneous candidiasis (ORPHA:1334, very frequent)
- SLC19A2 (solute carrier family 19 member 2): thiamine-responsive megaloblastic anemia syndrome (OMIM:249270)
- ABCG2 (ATP binding cassette subfamily G member 2 (JR blood group)): gout (OMIM:138900)
- COL3A1 (collagen type III alpha 1 chain): Acrogeria (ORPHA:2500, very frequent)

Genes in whose patients this phenotype was looked for and not seen (7):
- LAMB3 : amelogenesis imperfecta type 1A (OMIM:104530, 0/2)
- LIPH : hypotrichosis 7 (OMIM:604379, 0/3)
- KRT74 : ectodermal dysplasia 7, hair/nail type (OMIM:614929, 0/4)
- LTBP2 : microspherophakia and/or megalocornea, with ectopia lentis and with or without secondary glaucoma (OMIM:251750, 0/5)
- APCDD1 (APC down-regulated 1): hypotrichosis 1 (OMIM:605389, 0/19)
- RPL21 (ribosomal protein L21): hypotrichosis 12 (OMIM:615885, 0/13)
- FKBP10 : osteogenesis imperfecta type 11 (OMIM:610968, 0/19)

Phenotype: Abnormality of the skin
An abnormality of the skin.
Identifier: HP:0000951
Synonyms: Dermatopathy; Dermopathy
Parent terms: is a Abnormality of the integument
Child terms with annotated genes: Neoplasm of the skin (220); Abnormal skin morphology (2069); Abnormal skin physiology (625); Abnormal perifollicular morphology (4)
